Organism: Homo sapiens
Source: ChEA3 tissue library, ovary
Content: genes co-expressed with the factor in samples of this tissue

Co-expressed genes (300):
RELN, DNER, VSTM2B, LANCL1, POU3F2, SCIN, NALF1, KLHL13, NPNT, HOXA10, SRGN, FLRT3, HAVCR1, IGFBP7, BICC1, GALNT11, NKX6-3, ATP5PBP2, SLC16A6, GAS2L3, USH1C, DMRTA2, ADGRG6, OGFRL1, POGLUT2,
ACO1, PCDH20, SP9, KRT222, POU3F3, GALNT14, PDK4, APAF1, SNX10, AC073135.3, PURG, PEG10, MATCAP2, RIMBP3C, SMTNL2, NDUFB4P8, DNAH5, SACK1B, OPN3, MSX2, HOXA10-HOXA9, RPL23AP10, RP13-565O16.2, RPL7AP28, ANO4,
CARMIL1, MITF, DNAJB14, CD24, BMP6P1, BIVM, EML1, HSPA4L, ACBD5, IDE, BFSP1, LAMA1, FAT1, ACOT9, ADGRE1, IGLVV-58, GLRB, MTMR6, SLC1A1, LRATD2, ADAM21, ITGB1, MICU1, KIFBP, RP11-1281K21.1,
HOXA9, FAM47B, NLGN1, SPAG1, RHOBTB1, ADAM9, XKR4, PON2, CYS1, BARX1, ROCK2, SPNS2, DCP2, LL22NC03-30E12.13, RNF182, RDH10, GSTCD, KCNIP1, OTUB2, FIBCD1, OR12D2, CRYZ, RPSAP24, COL4A1, LAMA4,
HSBP1, UNC13C, SLC16A4, NQO1, FXYD6-FXYD2, SLC44A5, AC010970.2, FOCAD, SLC39A10, CEP97, AK4P3, SLC2A13, FAM199X, C12orf75, BBS7, GUCA1C, PLEKHA1, PIGFP1, PARG, ANKRD46, WASHC2A, FAS, ACADL, HORMAD2, CUL2,
HOXA5, EIF4A2P2, TJP2, GTF2E1, SLC4A7, IFNWP19, WASHC2C, MIER3, MYOF, RP11-728K20.1, CABCOCO1, CEMIP2, SFRP1, GPX7, APOOP1, SGIP1, EREG, SSU72L6, HDGFP1, AC097359.2, TPP2, SLF2, WWC2, ZNF816-ZNF321P, GPRIN2,
BMPR1A, CYTL1, LCA5, PPARGC1A, DENND10, ANKRD18CP, RP11-101E19.8, CDKN1A, ALCAM, PKHD1, TTLL7, RP11-241F15.7, CLASP2, VCAN, P3H2, DPY19L2P1, GGT4P, CNTNAP3P2, DHX40P1, IKBIP, NKX2-4, AP1S2, NCOA4, EXOC5, WSCD1,
SEC23A, EDIL3, WDR47, TPM3P3, RP11-343C2.7, MSH4, VEZT, IGLVVI-25-1, FSIP1, STPG2, DPY19L1, ITGAV, HPS5, ABCC4, COPS4, TMED5, DNAJC10, UBASH3B, ANKRD34B, LAMB1, HMX2, LYST, FXYD2, RP5-905H7.10, PANK1,
RYR3, SEMA4F, MINDY3, MCU, MAEL, SPP1, FOXD4L5, DDIT4, TINAG, ZNF25, SYCP2L, NF2, RP11-77K12.1, TCAIM, RP1-139G21.4, BMS1P16, SMG1P2, RP11-632K20.2, KAT2B, FAM169A, INSL4, TMEM233, MRC2, PLCXD2, CRYBG3,
ZNF658, NHLH2, UBR1, PDGFC, ZNF658B, PARD3, SLC35F4, PTPRD, TAF7L, CPNE8, WASHC4, VWA8, CHAT, SCGN, SENP7, RP11-98J23.2, ARHGAP24, HKDC1, HSF5, MICU2, CTD-2353N24.1, C10orf88, MTND5P3, NOC3L, RNF19A,
B4GALT4, AK5, RP11-744H18.1, IMPA1, NXPE4, MS4A12, RAD21L1, NBAS, DNAI3, GINM1, SPDL1, RPS15P9, PRTFDC1, TEX28, RP11-432M8.17, SPNS3, PPIAL4G, OR8J1, IFNA1, STARD6, RGPD5, MBD3L3, TBX20, REEP3, UBA6,
RP11-321E8.8, WDR64, TRPC4, BP-21264C1.1, BRS3, C1orf105, ENTPD7, MS4A13, PSG7, AC079355.1, TRPC1, TRIM64B, RP11-427E4.1, OR4D6, TET1P1, TBC1D3P2, GAD2, OR5AK2, PLS1, KRTAP9-2, SPATA31A3, OR9I1, OR4K17, CLEC4F, CTAGE1

Transcription factor: TFAP2B (transcription factor AP-2 beta)
